Gene set: Lung Melanoma
Species: Homo sapiens
Database: Harmonizome dataset DisGeNET Gene-Disease Associations
Link: https://www.disgenet.org/browser/0/1/0/C1708773
Set type: disease
Association: gene-disease associations curated from genetic association studies
Measurement: genetic association by data aggregation from genome-wide association and other genetic association studies

Genes (12):
ZNF654, TNFRSF12A, ANKRD36B, IKBKB, ZWINT, LGALS3, AZIN2, BRAF, GADL1, DCT, TNF, TNFSF12
